# Liver-neutrophil

Organism: Homo sapiens
Source: Enrichr library Tabula Sapiens
Set type: marker genes of a cell type
Resource: https://tabula-sapiens-portal.ds.czbiohub.org/

Genes (101):
ACTG1, ALB, B2M, CCL2, COL1A2, CTSG, DCN, EEF1A1, EEF1B2, FGA, FGB, FGG, FTH1, FTL, GATA2, H3-3B, HBA1, HBA2, HBB, HPGD, IGFBP7, IL13, MGP, MT-ATP6, MT-CO1,
MT-CO2, MT-CO3, MT-CYB, MT-ND1, MT-ND2, MT-ND3, MT-ND4, NFKBIA, RACK1, RPL10A, RPL11, RPL12, RPL13A, RPL14, RPL15, RPL18, RPL18A, RPL19, RPL21, RPL23A, RPL26, RPL27A, RPL28, RPL29, RPL3,
RPL30, RPL31, RPL32, RPL34, RPL35, RPL35A, RPL36, RPL37, RPL37A, RPL39, RPL41, RPL5, RPL6, RPL7A, RPL8, RPL9, RPLP0, RPLP1, RPLP2, RPS11, RPS13, RPS14, RPS15, RPS15A, RPS16,
RPS18, RPS19, RPS2, RPS20, RPS21, RPS23, RPS24, RPS25, RPS27, RPS27A, RPS28, RPS29, RPS3, RPS3A, RPS4X, RPS5, RPS6, RPS7, RPS8, RPS9, RPSA, TIMP1, TMSB10, TMSB4X, TPSAB1,
TPT1
